Organism: Saccharomyces cerevisiae S288C
Source: Saccharomyces Genome Database phenotype annotations (part 2 of 2)

Genes whose perturbation gives this phenotype, continued:
- RPN10: null, systematic mutation set, lithium chloride (100-150mM), null mutants exhibiting growth above 90% at both 100 and 150 mM LiCl were classified as having low-s PMID:38142127
- RPN4: null, systematic mutation set, lithium chloride (100-150mM), null mutants exhibiting growth above 90% at both 100 and 150 mM LiCl were classified as having low-s PMID:38142127
- RPS0B: null, systematic mutation set, lithium chloride (50mM), null mutants inhibited by >50% at 50 mM LiCl were classified as being highly sensitive; screen consi PMID:38142127
- RPS9B: null, homozygous diploid, systematic mutation set, lithium chloride (0.1M) PMID:20206679
- RRN10: null, systematic mutation set, lithium chloride (50mM), null mutants with residual growth between 50-90% at 50 mM LiCl were classified as having medium sens PMID:38142127
- RRT2: null, systematic mutation set, lithium chloride (100-150mM), null mutants exhibiting growth above 90% at both 100 and 150 mM LiCl were classified as having low-s PMID:38142127
- RSC1: null, homozygous diploid, systematic mutation set, lithium chloride (0.2M) PMID:20206679; null, systematic mutation set, lithium chloride (50mM), null mutants inhibited by >50% at 50 mM LiCl were classified as being highly sensitive; screen consi PMID:38142127
- RSC2: null, homozygous diploid, systematic mutation set, lithium chloride (0.1M) PMID:20206679
- RVS161: null, homozygous diploid, systematic mutation set, lithium chloride (0.4M) PMID:20206679
- SAC6: null, systematic mutation set, lithium chloride (100-150mM), null mutants exhibiting growth above 90% at both 100 and 150 mM LiCl were classified as having low-s PMID:38142127
- SAC7: null, homozygous diploid, systematic mutation set, lithium chloride (0.2M) PMID:20206679; null, systematic mutation set, lithium chloride (100-150mM), null mutants exhibiting growth above 90% at both 100 and 150 mM LiCl were classified as having low-s PMID:38142127
- SAP155: null, homozygous diploid, systematic mutation set, lithium chloride (0.4M) PMID:20206679; null, systematic mutation set, lithium chloride (50mM), null mutants inhibited by >50% at 50 mM LiCl were classified as being highly sensitive; screen consi PMID:38142127
- SAT4: null, systematic mutation set, lithium chloride (50mM), null mutants inhibited by >50% at 50 mM LiCl were classified as being highly sensitive; screen consi PMID:38142127
- SCH9: null, systematic mutation set, lithium chloride (50mM), null mutants with residual growth between 50-90% at 50 mM LiCl were classified as having medium sens PMID:38142127
- SCP160: null, homozygous diploid, systematic mutation set, lithium chloride (0.2M) PMID:20206679
- SEC28: null, systematic mutation set, lithium chloride (100-150mM), null mutants exhibiting growth above 90% at both 100 and 150 mM LiCl were classified as having low-s PMID:38142127
- SIS2: null, systematic mutation set, lithium chloride (100-150mM), null mutants exhibiting growth above 90% at both 100 and 150 mM LiCl were classified as having low-s PMID:38142127
- SKI8: null, homozygous diploid, systematic mutation set, lithium chloride (0.4M) PMID:20206679
- SLA1: null, systematic mutation set, lithium chloride (50mM), null mutants with residual growth between 50-90% at 50 mM LiCl were classified as having medium sens PMID:38142127
- SNF7: null, homozygous diploid, systematic mutation set, lithium chloride (0.4M) PMID:20206679; null, systematic mutation set, lithium chloride (50mM), null mutants inhibited by >50% at 50 mM LiCl were classified as being highly sensitive; screen consi PMID:38142127
- SNF8: null, homozygous diploid, systematic mutation set, lithium chloride (0.2M) PMID:20206679; null, systematic mutation set, lithium chloride (50mM), null mutants inhibited by >50% at 50 mM LiCl were classified as being highly sensitive; screen consi PMID:38142127
- SPT10: null, homozygous diploid, systematic mutation set, lithium chloride (0.1M) PMID:20206679
- SRN2: null, homozygous diploid, systematic mutation set, lithium chloride (0.4M) PMID:20206679
- SRO77: null, classical genetics PMID:9837945
- SSD1: null, systematic mutation set, lithium chloride (50mM), null mutants with residual growth between 50-90% at 50 mM LiCl were classified as having medium sens PMID:38142127
- STP22: null, homozygous diploid, systematic mutation set, lithium chloride (0.4M) PMID:20206679
- SWC5: null, systematic mutation set, lithium chloride (100-150mM), null mutants exhibiting growth above 90% at both 100 and 150 mM LiCl were classified as having low-s PMID:38142127
- TAF14: null, systematic mutation set, lithium chloride (50mM), null mutants inhibited by >50% at 50 mM LiCl were classified as being highly sensitive; screen consi PMID:38142127
- TGS1: null, systematic mutation set, lithium chloride (50mM), null mutants with residual growth between 50-90% at 50 mM LiCl were classified as having medium sens PMID:38142127
- THP3: null, systematic mutation set, lithium chloride (50mM), null mutants with residual growth between 50-90% at 50 mM LiCl were classified as having medium sens PMID:38142127
- THR1: null, homozygous diploid, systematic mutation set, lithium chloride (0.2M) PMID:20206679
- THR4: null, homozygous diploid, systematic mutation set, lithium chloride (0.4M) PMID:20206679
- TIF3: null, systematic mutation set, lithium chloride (50mM), null mutants with residual growth between 50-90% at 50 mM LiCl were classified as having medium sens PMID:38142127
- TIF4631: null, homozygous diploid, systematic mutation set, lithium chloride (0.1M) PMID:20206679
- TLG2: null, homozygous diploid, systematic mutation set, lithium chloride (0.4M) PMID:20206679
- TOP3: null, systematic mutation set, lithium chloride (100-150mM), null mutants exhibiting growth above 90% at both 100 and 150 mM LiCl were classified as having low-s PMID:38142127
- TRK1: null, homozygous diploid, systematic mutation set, lithium chloride (0.1M) PMID:20206679; null, systematic mutation set, lithium chloride (50mM), null mutants inhibited by >50% at 50 mM LiCl were classified as being highly sensitive; screen consi PMID:38142127
- TRS85: null, homozygous diploid, systematic mutation set, lithium chloride (0.2M) PMID:20206679
- TSR2: null, homozygous diploid, systematic mutation set, lithium chloride (0.1M) PMID:20206679
- TSR3: null, systematic mutation set, lithium chloride (100-150mM), null mutants exhibiting growth above 90% at both 100 and 150 mM LiCl were classified as having low-s PMID:38142127
- TUS1: null, homozygous diploid, systematic mutation set, lithium chloride (0.4M) PMID:20206679
- UBC4: null, systematic mutation set, lithium chloride (50mM), null mutants with residual growth between 50-90% at 50 mM LiCl were classified as having medium sens PMID:38142127
- UBP6: null, homozygous diploid, systematic mutation set, lithium chloride (0.4M) PMID:20206679
- UME6: null, systematic mutation set, lithium chloride (50mM), null mutants inhibited by >50% at 50 mM LiCl were classified as being highly sensitive; screen consi PMID:38142127
- UPF3: null, classical genetics, lithium chloride (25-175mM), null mutant is specifically sensitive to Li+, and not other metals with an EC50 of 140 mM LiCl compa PMID:38142127; null, systematic mutation set, lithium chloride (50mM), null mutants with residual growth between 50-90% at 50 mM LiCl were classified as having medium sens PMID:38142127
- VAM3: null, homozygous diploid, systematic mutation set, lithium chloride (0.1M) PMID:20206679
- VAM6: null, homozygous diploid, systematic mutation set, lithium chloride (0.4M) PMID:20206679
- VAM7: null, homozygous diploid, systematic mutation set, lithium chloride (0.2M) PMID:20206679; null, systematic mutation set, lithium chloride (100-150mM), null mutants exhibiting growth above 90% at both 100 and 150 mM LiCl were classified as having low-s PMID:38142127
- VID22: null, homozygous diploid, systematic mutation set, lithium chloride (0.1M) PMID:20206679
- VMA11: null, systematic mutation set, lithium chloride (50mM), null mutants with residual growth between 50-90% at 50 mM LiCl were classified as having medium sens PMID:38142127
- VMS1: null, systematic mutation set, lithium chloride (50mM), null mutants with residual growth between 50-90% at 50 mM LiCl were classified as having medium sens PMID:38142127
- VPS1 (dynamin-like GTPase VPS1): null, homozygous diploid, lithium chloride (0.4M), hypersensitive; almost no growth at 0.4 M LiCl PMID:20206679; null, homozygous diploid, systematic mutation set, lithium chloride (0.1M) PMID:20206679; null, systematic mutation set, lithium chloride (50mM), null mutants inhibited by >50% at 50 mM LiCl were classified as being highly sensitive; screen consi PMID:38142127
- VPS16 (tethering complex subunit VPS16): null, homozygous diploid, lithium chloride (0.4M), hypersensitive; almost no growth at 0.4 M LiCl PMID:20206679; null, homozygous diploid, systematic mutation set, lithium chloride (0.1M) PMID:20206679; null, systematic mutation set, lithium chloride (50mM), null mutants inhibited by >50% at 50 mM LiCl were classified as being highly sensitive; screen consi PMID:38142127
- VPS20: null, homozygous diploid, systematic mutation set, lithium chloride (0.4M) PMID:20206679
- VPS25: null, homozygous diploid, systematic mutation set, lithium chloride (0.2M) PMID:20206679; null, systematic mutation set, lithium chloride (50mM), null mutants with residual growth between 50-90% at 50 mM LiCl were classified as having medium sens PMID:38142127
- VPS27: null, homozygous diploid, systematic mutation set, lithium chloride (0.4M) PMID:20206679; null, systematic mutation set, lithium chloride (100-150mM), null mutants exhibiting growth above 90% at both 100 and 150 mM LiCl were classified as having low-s PMID:38142127
- VPS28 (ESCRT-I subunit protein VPS28): null, homozygous diploid, systematic mutation set, lithium chloride (0.2M) PMID:20206679; null, systematic mutation set, lithium chloride (50mM), null mutants with residual growth between 50-90% at 50 mM LiCl were classified as having medium sens PMID:38142127
- VPS3 (CORVET complex subunit VPS3): null, homozygous diploid, systematic mutation set, lithium chloride (0.4M) PMID:20206679
- VPS33: null, homozygous diploid, lithium chloride (0.4M), hypersensitive; almost no growth at 0.4 M LiCl PMID:20206679; null, homozygous diploid, systematic mutation set, lithium chloride (0.1M) PMID:20206679; null, systematic mutation set, lithium chloride (50mM), null mutants inhibited by >50% at 50 mM LiCl were classified as being highly sensitive; screen consi PMID:38142127
- VPS34: null, systematic mutation set, lithium chloride (50mM), null mutants inhibited by >50% at 50 mM LiCl were classified as being highly sensitive; screen consi PMID:38142127
- VPS36: null, homozygous diploid, systematic mutation set, lithium chloride (0.2M) PMID:20206679
- VPS4: null, homozygous diploid, systematic mutation set, lithium chloride (0.4M) PMID:20206679; null, systematic mutation set, lithium chloride (50mM), null mutants with residual growth between 50-90% at 50 mM LiCl were classified as having medium sens PMID:38142127
- VPS41: null, homozygous diploid, systematic mutation set, lithium chloride (0.2M) PMID:20206679
- VPS51: null, homozygous diploid, systematic mutation set, lithium chloride (0.1M) PMID:20206679; null, systematic mutation set, lithium chloride (50mM), null mutants inhibited by >50% at 50 mM LiCl were classified as being highly sensitive; screen consi PMID:38142127
- VPS52: null, homozygous diploid, systematic mutation set, lithium chloride (0.1M) PMID:20206679; null, systematic mutation set, lithium chloride (50mM), null mutants inhibited by >50% at 50 mM LiCl were classified as being highly sensitive; screen consi PMID:38142127
- VPS53: null, homozygous diploid, lithium chloride (0.4M), hypersensitive; almost no growth at 0.4 M LiCl PMID:20206679; null, homozygous diploid, systematic mutation set, lithium chloride (0.1M) PMID:20206679
- VPS55: null, homozygous diploid, systematic mutation set, lithium chloride (0.4M) PMID:20206679
- VPS60: null, homozygous diploid, systematic mutation set, lithium chloride (0.4M) PMID:20206679
- VPS61: null, homozygous diploid, systematic mutation set, lithium chloride (0.2M) PMID:20206679; null, systematic mutation set, lithium chloride (100-150mM), null mutants exhibiting growth above 90% at both 100 and 150 mM LiCl were classified as having low-s PMID:38142127
- VPS63: null, homozygous diploid, lithium chloride (0.4M), hypersensitive; almost no growth at 0.4 M LiCl PMID:20206679; null, homozygous diploid, systematic mutation set, lithium chloride (0.1M) PMID:20206679
- VPS65 (Dubious open reading frame; unlikely to encode a functional protein, based on available experimental and comparative sequence data; not conserved in closely related Saccharomyces species; 75% of ORF overlaps the verified gene SFH1; deletion causes a vacuolar protein sorting defect and blocks anaerobic growth): null, homozygous diploid, systematic mutation set, lithium chloride (0.4M) PMID:20206679; null, systematic mutation set, lithium chloride (50mM), null mutants with residual growth between 50-90% at 50 mM LiCl were classified as having medium sens PMID:38142127
- VPS68: null, homozygous diploid, systematic mutation set, lithium chloride (0.4M) PMID:20206679
- VPS69: null, homozygous diploid, lithium chloride (0.4M), hypersensitive; almost no growth at 0.4 M LiCl PMID:20206679; null, homozygous diploid, systematic mutation set, lithium chloride (0.4M) PMID:20206679
- VPS71: null, homozygous diploid, systematic mutation set, lithium chloride (0.4M) PMID:20206679
- VPS72: null, homozygous diploid, systematic mutation set, lithium chloride (0.4M) PMID:20206679
- VPS74: null, homozygous diploid, systematic mutation set, lithium chloride (0.4M) PMID:20206679
- VPS75: null, homozygous diploid, lithium chloride (0.4M), hypersensitive; almost no growth at 0.4 M LiCl PMID:20206679; null, homozygous diploid, systematic mutation set, lithium chloride (0.4M) PMID:20206679; null, systematic mutation set, lithium chloride (100-150mM), null mutants exhibiting growth above 90% at both 100 and 150 mM LiCl were classified as having low-s PMID:38142127
- VPS8: null, homozygous diploid, systematic mutation set, lithium chloride (0.4M) PMID:20206679
- VPS9: null, homozygous diploid, systematic mutation set, lithium chloride (0.4M) PMID:20206679
- VRP1: null, systematic mutation set, lithium chloride (100-150mM), null mutants exhibiting growth above 90% at both 100 and 150 mM LiCl were classified as having low-s PMID:38142127
- XRN1: null, systematic mutation set, lithium chloride (50mM), null mutants with residual growth between 50-90% at 50 mM LiCl were classified as having medium sens PMID:38142127
- YDJ1: null, systematic mutation set, lithium chloride (100-150mM), null mutants exhibiting growth above 90% at both 100 and 150 mM LiCl were classified as having low-s PMID:38142127
- YDL041W: null, homozygous diploid, systematic mutation set, lithium chloride (0.1M) PMID:20206679
- YDR048C: null, homozygous diploid, systematic mutation set, lithium chloride (0.4M) PMID:20206679
- YDR149C: null, homozygous diploid, systematic mutation set, lithium chloride (0.4M) PMID:20206679
- YGL072C: null, homozygous diploid, systematic mutation set, lithium chloride (0.2M) PMID:20206679
- YGR122W: null, classical genetics PMID:17696968; null, systematic mutation set, lithium chloride (100-150mM), null mutants exhibiting growth above 90% at both 100 and 150 mM LiCl were classified as having low-s PMID:38142127
- YIL067C: null, homozygous diploid, systematic mutation set, lithium chloride (0.1M) PMID:20206679
- YKR073C: null, systematic mutation set, lithium chloride (100-150mM), null mutants exhibiting growth above 90% at both 100 and 150 mM LiCl were classified as having low-s PMID:38142127
- YLR235C: null, systematic mutation set, lithium chloride (50mM), null mutants with residual growth between 50-90% at 50 mM LiCl were classified as having medium sens PMID:38142127
- YML057C-A: null, homozygous diploid, systematic mutation set, lithium chloride (0.4M) PMID:20206679
- YML094C-A: null, homozygous diploid, systematic mutation set, lithium chloride (0.1M) PMID:20206679
- YMR031W-A: null, systematic mutation set, lithium chloride (50mM), null mutants with residual growth between 50-90% at 50 mM LiCl were classified as having medium sens PMID:38142127
- YNL170W: null, systematic mutation set, lithium chloride (50mM), null mutants with residual growth between 50-90% at 50 mM LiCl were classified as having medium sens PMID:38142127
- YNL171C: null, systematic mutation set, lithium chloride (50mM), null mutants with residual growth between 50-90% at 50 mM LiCl were classified as having medium sens PMID:38142127
- YNL296W: null, homozygous diploid, systematic mutation set, lithium chloride (0.1M) PMID:20206679
- YPT6: null, systematic mutation set, lithium chloride (50mM), null mutants with residual growth between 50-90% at 50 mM LiCl were classified as having medium sens PMID:38142127
- ZUO1: null, systematic mutation set, lithium chloride (50mM), null mutants inhibited by >50% at 50 mM LiCl were classified as being highly sensitive; screen consi PMID:38142127

Phenotype: metal resistance: decreased (lithium(1+))
Parent terms: is a metal resistance: decreased
